# regulation of sodium ion transmembrane transport (GO:1902305)

Organism: Danio rerio
Source: FishEnrichr library GO Biological Process 2018
Set type: genes annotated to a Gene Ontology biological process

Genes (12):
- fxyd3 (FXYD domain containing ion transport regulator 3)
- si:ch211-139a5
- si:ch211-225p5
- scn3b (sodium channel, voltage-gated, type III, beta)
- ap1b1 (adaptor related protein complex 1 subunit beta 1)
- fxyd6l (FXYD domain containing ion transport regulator 6 like)
- fxyd6 (FXYD domain containing ion transport regulator 6)
- commd1 (copper metabolism domain containing 1)
- scn1ba (sodium channel, voltage-gated, type I, beta a)
- si:dkey-262k9
- scn1bb (sodium channel, voltage-gated, type I, beta b)
- si:dkey-56f14
